Neural tube cell, Germ
Homo sapiens, CellMarker 2.0

Cell Ontology: CL:0000047
Tissue: Germ
Condition: normal

Marker genes (14):
- NOTCH1 (notch receptor 1): company (PMID )
- CD81 (CD81 molecule): company (PMID )
- ABCG2 (ATP binding cassette subfamily G member 2 (JR blood group)): company (PMID )
- TLR8 (toll like receptor 8): reported as CD288; company (PMID )
- FZD9 (frizzled class receptor 9): reported as CD349; company (PMID )
- CXCR4 (C-X-C motif chemokine receptor 4): reported as CD184; company (PMID )
- MCAM (melanoma cell adhesion molecule): reported as CD146; company (PMID )
- Neuroglycan-C: company (PMID )
- NGFR (nerve growth factor receptor): reported as CD271; company (PMID )
- FAS (Fas cell surface death receptor): reported as CD95; company (PMID )
- B3GAT1 (beta-1,3-glucuronyltransferase 1): reported as CD57; company (PMID )
- Neuropilin-2: company (PMID )
- FUT4 (fucosyltransferase 4): reported as CD15; company (PMID )
- ITGA6 (integrin subunit alpha 6): reported as CD49f; company (PMID )
